# P02771 Pyrimidine Metabolism

Organism: Mus musculus
Source: miEAA, miRWalk Pathways mature

microRNAs (8):
- mmu-miR-340-5p
- mmu-miR-19b-3p
- mmu-miR-301b-3p
- mmu-miR-541-5p
- mmu-miR-425-5p
- mmu-miR-30e-5p
- mmu-miR-324-3p
- mmu-miR-17-5p
